Organism: Homo sapiens
Source: Gene Ontology annotations
Aspect: molecular function
Evidence codes: IDA direct assay; IEA electronic annotation

Genes annotated directly (1):
- SART3 (spliceosome associated factor 3, U4/U6 recycling protein): enables, IDA PMID:14749385

Complexes and other annotated entities (2):
- non-protein coding lnc-NINJ2-3:1: enables, IEA
- HSALNT0008437: enables, IEA

GO term: U6atac snRNA binding
Binding to a U6atac small nuclear RNA (U6atac snRNA).
Identifier: GO:0030624
Parent terms: is a snRNA binding
